Structure: adult aminergic neuron
Species: Drosophila melanogaster
Database: Alliance of Genome Resources curated wild-type expression
Description: Any aminergic neuron of the adult.
Identifier: FBbt:00058201
Parent terms: is a aminergic neuron; is a adult neuron
Child terms with annotated genes: adult serotonergic neuron (17); adult octopaminergic neuron (9); adult tyraminergic neuron (2); adult dopaminergic neuron (18); adult histaminergic neuron (152)

Genes expressed here (1):
- Vmat (Vesicular monoamine transporter): (adult stage, in situ reporter) PMID:29909983

Further genes annotated to more specific terms (186):
E(spl)mdelta-HLH Pph13 ktub pros CG7985 fru cdi AstA-R1 DAT Fmr1 verm Wnt4 Rab5 jeb Tbh Rab27 nonA brp B-H1 stan Ddc bif Septin4 Rich seq
Gad1 sina dlg1 Kap-alpha3 Mcm2 Abi ro salm amn Rab4 fz3 Synj so Octbeta2R Myo61F bi VGlut ewg CarT Rab6 SerT CG14160 RabX4 veli oc
5-HT1A spin Rab35 Rab8 caps Syn ara Csp Rab23 ChAT Hn Rab2 Ilp7 klu Rab19 Arr2 Dlip3 dve Rab7 Octbeta1R chp fz2 Eps-15 Ets96B Act5C
Clk fwe Rab11 klg EcR Khc Octalpha2R dnc wts Rh4 waw t Octbeta3R Nrx-1 Abd-B B-H2 boss hbs crb TrpA1 Patj S ato RabX6 Rh3
Rab9 Appl esg Bgb Rala aPKC Trl da Tdc2 trp Rh7 Rab1 uzip sens sNPF Fatp1 CadN ple Rab18 bbg Oamb RabX1 lz cry run
gogo CG17646 PlexA Trhn trn svp lama HisCl1 rho Bsg crp Rab30 rtp Rh6 sktl ss aos Rab14 CtsL1 mspo RabX5 Rh5 spg Cds dac
sdk IP3K2 Smr elav psq 5-HT1B fra par-6 kra Fas2 robo3 ninaE mbl Spred hth Cpn melt sev sca Ten-m sdt ttk Sema1a Actbeta Rab3
Su(H) Rh2 Delta tgo Rab39 Bdbt dpr11 Pect dpr1 Rab10 Xport-A
